Organism: Danio rerio
Source: FishEnrichr library Phenotype GeneRIF Predicted zscore
Set type: genes predicted for the term from their co-expression with genes already linked to it

Genes (73):
nr5a1a msi2b tcf7l2 ttll3 tgfb1a bmp10 pcdh15a hs2st1a zic2a fgf23 drgx adarb1a dnaaf4 robo3 znf148 aicda rxfp1 snai1b cxcr2 cd79a mul2 reep6 tnni1a cyp19a1a med10
spred2b zbtb16a fscn1a nr4a3 hcrt nes pth4 emx3 dnaaf11 bbs7 slit2 heg1 daw1 npas4a cfap53 sox6 gpr151 neurog3 pax3b gdnfa celf2 cdc14aa sim1a sema6a ifng1r
ctnnb1 tlr2 adora2aa fgf1a plekha7a otol1a rtn4r kcnip3b zic1 hsp90aa1.2 tafazzin tfpi2 avpr1ab hsp70.3 ghsra foxj1a rhoua kcnn1b fgf10b daam1a galr1a zic3 agrn

Gene list: macula
